# dye filling defect

Organism: Caenorhabditis elegans
Source: WormBase phenotype annotations

Animals exhibit variations in the extent to which one or more sensory neurons associated with sensilla (typically one or more amphids and/or phasmids) take up dye from the environment, compared to controls. In C. elegans, these neurons are commonly assayed by dye-filling with FITC, DiI or DiO.

Genes whose perturbation gives this phenotype (65):
- arl-13 (ADP-ribosylation factor-like protein 13B): (allele) WB:WBVar00251224
- bbs-1 (BBSome complex member BBS1): (allele) WB:WBVar01429488
- C14H10.2 (JAKMIP_CC3 domain-containing protein): (allele) WBPaper00066394
- C18H9.13 (pseudo): (allele) WB:WBVar00251282
- C32A9.1 (Insulin/EGF-Receptor L Domain protein): (allele) WBPaper00066394
- C32A9.2 (ncRNA): (allele) WBPaper00066394
- C32A9.3 (ncRNA): (allele) WBPaper00066394
- C32A9.4 (ncRNA): (allele) WBPaper00066394
- C32A9.5 (ncRNA): (allele) WBPaper00066394
- C32A9.6 (ncRNA): (allele) WBPaper00066394
- cam-1 (Tyrosine-protein kinase receptor cam-1): (allele) WBPaper00061480
- ccpp-1 (Cytosolic carboxypeptidase 1): (allele) WBPaper00065368
- che-10 (Rootletin): (allele) WBPaper00002087
- che-11 (WD_REPEATS_REGION domain-containing protein): (allele) WBPaper00002087
- che-12 (Crescerin-like protein che-12): (allele) WBPaper00002087; (allele) WBPaper00060234
- che-13 (Intraflagellar transport protein che-13): (allele) WBPaper00002087
- che-14 (SSD domain-containing protein): (allele) WBPaper00000932
- che-2 (WD_REPEATS_REGION domain-containing protein): (allele) WBPaper00002087
- che-3 (Cytoplasmic dynein 2 heavy chain 1): (allele) WBPaper00002087; (allele) WB:WBVar00087875
- cil-5: (allele) WBPaper00031689
- daf-10 (Intraflagellar transport protein 122 homolog): (allele) WBPaper00002087
- daf-19 (RFX-like transcription factor daf-19): (allele) WBPaper00000932
- daf-6 (SSD domain-containing protein): (allele) WBPaper00002087
- deg-1 (Degenerin deg-1): (allele) WBPaper00003408
- dyf-1 (Tetratricopeptide repeat protein 30 homolog): (allele) WBPaper00002087
- dyf-11 (TRAF3-interacting protein 1): (allele) WBPaper00002087; (allele) WBPaper00031375
- dyf-13 (Intraflagellar transport protein 56 homolog): (allele) WBPaper00002087
- dyf-17 (Verprolin): (allele) WBPaper00039866
- dyf-18 (Protein kinase domain-containing protein): (allele) WBPaper00039866
- dyf-2 (WD repeat-containing protein dyf-2): (allele) WBPaper00002087
- dyf-3 (Clusterin-associated protein 1 homolog): (allele) WBPaper00002087
- dyf-4 (Protein dyf-4): (allele) WBPaper00002087
- dyf-5 (Serine/threonine-protein kinase dyf-5): (allele) WBPaper00002087
- dyf-6 (Intraflagellar transport protein 46 homolog): (allele) WBPaper00002087
- dyf-7 (Protein dyf-7): (allele) WBPaper00002087
- dyf-9: (allele) WBPaper00002087
- H01G02.4 (BRCT domain-containing protein): (allele) WBPaper00039866
- ham-1 (Stork-head box protein ham-1): (allele) WB:WBVar00090169
- hyls-1 (Centriolar and ciliogenesis-associated protein hyls-1;Hydrolethalus syndrome protein 1 homolog): (allele) WBPaper00035062
- ift-74 (Intraflagellar transport protein 74 homolog): (allele) WB:WBVar00251282
- lin-26 (Transcription factor lin-26): (allele) WBPaper00002551
- mec-1 (BPTI/Kunitz inhibitor domain-containing protein;CRE-MEC-1 protein;Papilin): (allele) WBPaper00000932
- mec-8 (RRM domain-containing protein): (allele) WBPaper00000932
- mig-10 (Abnormal cell migration protein 10): (allele) WBPaper00001105
- mksr-2 (B9 domain-containing protein 2): (allele) WBPaper00060708
- nphp-4 (uncharacterized protein): (allele) WB:WBVar00249947
- osm-1 (Intraflagellar transport protein osm-1): (allele) WBPaper00002087
- osm-3 (Osmotic avoidance abnormal protein 3): (allele) WBPaper00002087; (allele) WB:WBVar00087874
- osm-5 (Intraflagellar transport protein 88 homolog): (allele) WBPaper00002087
- osm-6 (Intraflagellar transport protein 52 C-terminal domain-containing protein): (allele) WBPaper00002087; (RNAi) WBPaper00029323
- oxy-5 (uncharacterized protein): (allele) WBPaper00065368
- pmp-4 (ABC transporter domain-containing protein): (allele) WBPaper00060821
- R31.2 (ANK_REP_REGION domain-containing protein;Ubiquitin-like domain-containing protein): (RNAi) WBPaper00029323
- rnt-1 (Runt-related transcription factor rnt-1): (allele) WB:WBVar00249436
- sod-1 (Superoxide dismutase): (allele) WBPaper00060682
- sptf-1 (Specificity protein transcription factor 1): (allele) WB:WBVar00249812
- str-74 (Seven TM Receptor): (allele) WBPaper00066394
- tba-5 (Tubulin alpha chain): (allele) WBPaper00002087
- tba-9 (Tubulin alpha chain): (allele) WBPaper00036195
- tbb-4 (Tubulin beta-4 chain): (allele) WBPaper00002087; (allele) WBPaper00036195
- unc-119 (Protein unc-119): (allele) WB:WBVar00144850
- unc-33 (Amidohydrolase-related domain-containing protein;Protein unc-33): (allele) WB:WBVar00143034
- unc-44 (AO66 ankyrin;Ankyrin-2;Trans-sialidase;UNC-44;ZU5 domain-containing protein): (allele) WB:WBVar00143148
- xbx-1 (Cytoplasmic dynein 2 light intermediate chain 1): (allele) WBPaper00031689
- Y37E3.26 (ncRNA): (allele) WB:WBVar00251224

Further genes annotated to more specific terms (24):
apr-1 bar-1 bro-1 cbp-1 ceh-14 ceh-22 egl-27 gon-14 gon-16 hsf-1 lin-35 lin-37 lin-9 lit-1 nhr-25 oac-48 osta-1 pop-1 pros-1 sys-1 T23G4.128 tcl-2 tlp-1 wrm-1

Identifier: WBPhenotype:0002535
Synonyms: dye filling abnormal; Dyf
Parent terms: is a amphid phasmid neuron morphology variant
Child terms with annotated genes: phasmid neuron dye filling defect (21); amphid neuron dye filling defect (11)
